Relations of Homo sapiens RNF216 in MSigDB transcription factor motif sets, through Pathway Commons

RNF216 has its expression controlled by FOXO4; MAZ; NRF1; REPIN1; ZBTB18.